Transcription factor: MECP2 (methyl-CpG binding protein 2)
Species: Homo sapiens
Database: ChEA3 tissue library, retina
Content: genes co-expressed with the factor in samples of this tissue

Co-expressed genes (300):
ATRN PTPRA TOB2 ATP6V0A1 ZNF41 USP11 ADGRL1 ATP1A3 ELMO2 CLSTN1 LMTK3 WDTC1 CDS2 TOM1L2 MAPK8IP2 MLLT6 PRPF8 GTPBP1 RAP1GAP KIF3B TSPAN7 SYNGR1 CDIP1 ATP9A GAREM1
SNPH SMAP2 GPRC5B NOL4L TSHZ1 R3HDM2 ASPHD2 MADD PCBP3 GNAO1 SCAMP5 NAPA MAP7D2 GNAZ FAIM2 GRIK1 SYNJ1 SHROOM2 SLC24A3 EPB41L1 PACSIN1 TPPP VAMP2 CHRNA4 KCTD2
PCSK2 MAP4 RETREG3 RASGRF1 DOK5 CTIF MAGEE1 EZH1 HCN2 DHPS NRXN2 RNF111 PPFIA3 AKAP8L MEF2D SYNGR3 GNAS STXBP1 GBA2 SNAP25 RNF157 TCF20 CALM3 SLITRK2 NXPH3
ZSCAN18 RAB3A SNAP91 GPR158 SYT3 SLC17A7 TMEM59L SMIM45 CYB5D1 STK35 AMIGO1 SLC32A1 MON1B KCNK9 PCIF1 CDC42EP4 AFF2 GDI1 PLEKHB1 GPRASP1 PNMA8B OSBPL2 CLIP3 CCDC136 CHGB
PRKCZ KCND3 OPN1LW PIP4P1 RCAN2 SNRPN PABPC1L2B ARHGAP44 CAMTA1 STMN3 NSF CABLES2 CAMK1D TLE5 ABCG4 KCNJ10 ATP1B2 ARL3 NDRG4 BCL2L13 CALB2 MAN2A2 TCEAL2 SLC24A2 RTN2
CPNE6 TTC3P1 DNM1 NAPB SNCB ZNF808 BICRAL MAPK4 TSR2 OR13J1 GABARAPL2 PPP2R5B ENO2 TCEAL6 PHF12 MTMR3 TAB3 PI4KA SULT4A1 SF3A1 SV2A PHF24 NGRN RP5-1187M17.10 LINGO1
GABRR1 MCF2 SLC8A3 CIPC MYO5A MAPRE3 WNK2 ZNF385A MAST1 SPOCK2 UNC5A CBX7 TAFA3 OPN1MW3 GRINA TBC1D17 SUSD6 CX3CL1 IQSEC1 NCOA6 NEBL RTN4RL1 HCN1 ROGDI SMIM10L2A
ZFR2 RP1-161N10.1 ENDOV KRI1 TRIM37 USP2 CLCN4 RIMKLA ESRRB AP1B1 OSBP2 DYNLRB1 ACHE MAPRE2 MAP1LC3A SYNDIG1L RP11-169I9.2 RTN3 DNAJC6 CHD6 GRIPAP1 KLC2 CYGB HPCAL4 RTBDN
DIRAS1 CLCN6 ASPDH NCDN TCEA2 PTPRN SLC6A1 STX1B ZNF432 RERE GSC2 ESPN SH3GL2 HLF DSCAML1 FBXO31 KCNIP2 CALM1 SEPTIN4 RIMS4 L1CAM UBE2QL1 LAMP5 PDZD4 VDAC1
CHD5 ARR3 ANKS1A EEF1A2 PER1 TTC9B MAPK8IP3 SLC9A6 GRIA3 PNMA6A NDFIP1 PDE6G ADD1 ARHGAP32 SLC8A2 CDR1 LRTM1 C1QL2 RUNDC3A CORO2B DNAJA4 PLCD4 NGB POU6F1 NECAP1
PRPF6 NR1D1 AP3S2 BACC1 TPRG1L ANKRD24 IDI2 DRD2 RP11-476I15.5 SLC25A42 SCRN1 ZER1 PPP1R3F DNAJC5 SPTB SLC25A4 CDS1 PHF20 C2CD2 CLSTN3 RET INPP5J PITPNM2 JPH3 SLC45A1
NEFL PTPRN2 SUSD4 CNGB1 SLC12A5 GLS2 SGIP1 HK1 PDXP RAI2 AC000041.10 SEPTIN6 UBAP1 BCL2L2 PPP2R1A OPN1SW MGAT3 TNPO2 CDK5R2 GABRG2 RAB6B PTPRT SRCAP GRIN1 ATP13A2
